Organism: Rattus norvegicus
Source: Gene Ontology annotations
Aspect: molecular function
Evidence codes: IEA electronic annotation; ISO sequence orthology; ISS sequence or structural similarity

Genes annotated directly (4):
- Adipor1 (adiponectin receptor 1): enables, IEA; ISO
- Cmklr2 (chemerin chemokine-like receptor 2): enables, ISS; ISO
- Adipor2 (adiponectin receptor 2): enables, ISO
- Cmklr1 (chemerin chemokine-like receptor 1): enables, ISS; ISO

GO term: adipokinetic hormone receptor activity
Combining with an adipokinetic hormone to initiate a change in cell activity. Adipokinetic hormones (AKHs) are protein or peptide hormones that are important for sugar and fat homeostasis in metazoa. In insects, they mobilize sugar and lipids from the insect fat body during energy-requiring activities such as flight and locomotion. They also contribute to hemolymph sugar homeostasis.
Identifier: GO:0097003
Synonyms: AKH receptor activity
Parent terms: is a protein-hormone receptor activity
